# absent scrotum

Organism: Mus musculus
Source: Mouse Genome Informatics, Mammalian Phenotype annotations of single-gene genotypes

missing the external sac of skin that encloses the testes

Genes whose perturbation gives this phenotype (5):
- Foxp3 (forkhead box P3): Foxp3<sf>/Y; Foxp3<sf>/Y PMID:2320565
- Hoxa10 (homeobox A10): Hoxa10<tm1Ipc>/Hoxa10<tm1Ipc> PMID:7667266
- Ar (androgen receptor): Ar<tm1.1Jdz>/Y PMID:17317769
- Cyp11a1 (cytochrome P450, family 11, subfamily a, polypeptide 1): Cyp11a1<tm1Bcc>/Cyp11a1<tm1Bcc> PMID:12145347
- Lbr (lamin B receptor): Lbr<ic>/Lbr<ic>

Identifier: MP:0002670
Synonyms: absence of scrotum
Parent terms: is a abnormal scrotum morphology
